Adult Acute Monoblastic Leukemia
Homo sapiens, DisGeNET, all sources

UMLS: C0279629
Class: Neoplastic Process

Score below 0.1, mostly text-mined (19):
KMT2A, FANCB, MLLT10, RUNX1, RUNX1T1, CBL, CD44, IL2, IL2RG, JAK2, MCL1, NPM1, SRSF2, AURKA, CDR3, AURKB, GPHN, TET2, ASXL1
